ATP-dependent peptidase activity
Saccharomyces cerevisiae S288C, Gene Ontology annotations

Catalysis of the hydrolysis of peptide bonds, driven by ATP hydrolysis.

Identifier: GO:0004176
Parent terms: is a peptidase activity; is a ATP-dependent activity
Aspect: molecular function
Evidence codes: IBA biological aspect of ancestor; IDA direct assay; IEA electronic annotation; IGI genetic interaction; IMP mutant phenotype

Genes annotated directly (5):
- AFG3 (AAA family ATPase AFG3): enables, IEA
- YTA12 (m-AAA protease subunit YTA12): enables, IEA
- PIM1 (ATP-dependent Lon protease PIM1): enables, IMP PMID:8146662; IMP PMID:8276800; IEA; IBA
- YME1 (i-AAA protease YME1): enables, IMP PMID:15772085; IGI with COX4 PMID:8688560; IEA; IBA
- MSP1 (protein-degrading AAA family ATPase MSP1): enables, IDA PMID:40840625
